Regulator (lncRNA or gene): LncDACH1
Species: Homo sapiens
Database: LncTarD

Positively regulated targets (1):
- YAP1 (Yes1 associated transcriptional regulator): Myocardial infarction, phosphorylation, cardiac repair(+);cardiomyocyte regeneration(+); PMID 31969690
